# FTC238

Organism: Homo sapiens
Source: Harmonizome dataset CCLE Cell Line Gene CNV Profiles
Set type: cell line
Association: gene-cell line associations by copy number variation of gene across cell lines
Measurement: copy number variation by microarray

High copy number (216):
LPP STK32A DPYSL3 SPINK1 SCGB3A2 C5orf46 SPINK9 SPINK13 SPINK14 SPINK7 SPINK6 FBXO38 PPP2R2B-IT1 RPL34-DT ADRB2 HTR4 JAKMIP2-AS1 JAKMIP2 POU4F3 MIR548F3 AFAP1L1 ABLIM3 SH3TC2 SPINK5 GPR151
GRXCR2 PRELID2 SH3RF2 PLAC8L1 CKMT2 CKMT2-AS1 LARS1 CLPS TCERG1 RBM27 APOD PPP2R2B CLPSL1 PCDHA8 PCDHA9 PCDHA3 PCDHA7 PCDHA5 PCDHA4 PCDHA1 PCDHA2 PCDHA6 RFK RPSAP9 FOXB2
PCA3 PRUNE2 TLE4 GCNT1 VEPH1 PSAT1 VPS13A-AS1 VPS13A GNA14 PCSK5 CEP78 CARMIL1 MYOT NPY6RP HNRNPA0 KLHL3 YIPF5 WNT8A FAM53C GFRA3 REEP2 FAM13B CDC25C PKD2L2 MYO18B
HMHB1 CDC23 KIF20A BRD8 STXBP5 EGR1 PCDHB2 PCDHB3 PCDHB1 ARHGAP26 MIR5197 NR3C1 SAMD5 SNORA74A SNHG4 ETF1 SNORD63 HSPA9 PCDHB7 PCDHB4 PCDHB5 NME5 PCDHB16 PCDHB8 PLCB4
PCDHAC2 PCDHA13 PCDHA12 PCDHAC1 LRRTM2 PCDHB17P PCDHB6 PCDHB9 PCDHB10 UBE2D2 ECSCR STING1 PAIP2 MATR3 CTNNA1 SIL1 SNORD111 SNORD111B COG4 KCTD16 IK CD14 TMCO6 NDUFA2 WDR55
MIR3655 DND1 ZMAT2 VTRNA1-3 VTRNA1-1 VTRNA1-2 HARS2 HARS1 SF3B3 CXXC5 TCTN2 IGIP DNAJC18 SLC23A1 SPATA24 PROB1 MZB1 ERVV-1 APBB3 SLC35A4 ERVV-2 PURA EIF4EBP3 SRA1 PCDHB19P
PCDHB15 PCDHB14 PCDHB18P PSD2 PCDHA11 ANKHD1 ANKHD1-EIF4EBP3 SLC25A2 TAF7 PCDHGB8P PCDHGC4 PCDHGC3 PCDHGC5 PCDHGA10 PCDHGA8 PCDHGA2 PCDHGA3 PCDHGA12 PCDHGA1 PCDHGA7 PCDHGA6 PCDHGA5 PCDHGA4 PCDHGA11 PCDHGB4
PCDHGB6 PCDHGB5 PCDHGB3 PCDHGB7 PCDHGA9 PCDHGB1 PCDHGB2 SLC4A9 LOC729080 PCDH12 LOC100505658 CYSTM1 PFDN1 FCHSD1 RELL2 HDAC3 ARAP3 DIAPH1 GNAQ GNPDA1 RNF14 ARHGAP26-AS1 NRG2 HBEGF DELE1
PCDH1 SPRY4 LINC00592 NDFIP1 HCG4B MIR570 SDHAP2 MAST2 OSTC ETNPPL RPL34 KDM3B SCAPER HIVEP3 POTEG TEC

Low copy number (389):
CKAP5, PATL2, HIF3A, LINC00298, BOLA3, IFIH1, N4BP2, SKIL, SPG11, LCP2, MME, MYO1E, CCNG1, NUDCD2, MAT2B, MIR378E, SPDL1, HMMR, LINC01366, MIR3912, CNOT6, SCGB3A1, MAPK9, SFXN1, DRD1,
MIR4634, MSX2, DDX41, B4GALT7, PDLIM7, FAM193B, DOK3, TMED9, PRR7-AS1, F12, GRK6, PRR7, PFN3, DBN1, NHP2, RMND5B, GMCL2, N4BP3, FAM153CP, PROP1, MYCBP2, SLC18A2, COPS7A, PEAK1, CBY3,
SPATA31J1, TBC1D9B, MIR1229, LTC4S, MGAT4B, MIR340, VPS54, MAML1, CANX, LGALS9B, C5orf58, ZNF454, ZNF354C, ZNF879, RUFY1, HNRNPH1, SLC34A1, GABRA1, WWC1, GABRG2, RNF44, CDHR2, GPRIN1, ARL10, KIAA1191,
NOP16, HIGD2A, MIR4281, SNCB, LOC100507387, PIEZO1, FGFR4, GEMIN6, DHX57, MORN2, ARHGEF33, SRSF7, RGS14, RAB24, LMAN2, MXD3, PRELID1, RAB6B, FOXI1, BOD1, NKX2-5, CREBRF, KCNMB1, FGF18, ATP6V0E1,
SNORA74B, DUSP1, NPM1, LOC100268168, RPL26L1, FLT4, CPEB4, CACNA2D4, LINC01558, KRT75, THOC3, SQSTM1, MRNIP, RNF130, AACSP1, RANBP17, GABRP, STRC, RARS1, FBLL1, MIR103A1, PANK3, MIR103B1, CLTB, FAF2,
SIMC1, EIF4E1B, CPLX2, ZNF346, SRD5A3-AS1, SRD5A3, TMEM165, LNX1-AS1, CLOCK, PDCL2, NMU, RPL21P44, PON1, UIMC1, ZNF354B, PPA2, LOC285593, STC2, BNIP1, MIR585, TLX3, NEURL1B, BTNL9, ZFP62, MGAT1,
LINC00847, HEIH, OR2Y1, FLJ16171, C5orf47, NSG2, LOC202181, PHYKPL, HNRNPAB, S100A9, B2M, KCNE1, CLK4, ZNF354A, ZFP2, ERGIC1, MIR218-2, SPATA18, SGCB, LRRC66, DCUN1D4, AMBN, UGT2B4, MUC7, GC,
PDGFRA, FDCSP, ODAM, HK3, LNX1-AS2, LOC643201, UNC5A, TSPAN17, IMPA2, CLMN, USP46, FUT4, ERVMER34-1, LINC01618, RASL11B, RNU6-35P, FIP1L1, CHIC2, LOC441025, SNORA26, DANCR, MIR4449, CXCL1, PPBP, PPBPP2,
CXCL6, CXCL5, CXCL3, PF4, CXCL8, CABS1, OPRPN, FBXW11, MIR4638, TRIM41, GARIN1B, GFPT2, IL4I1, NUP62, CCDC186, GRM6, ADAMTS2, DCK, MIR708, MIR5579, UBA6, GNRHR, UBA6-DT, ALB, LOC728040,
SLIT3, JCHAIN, ENAM, UTP3, GRSF1, CSN1S1, CSN2, STATH, HTN1, HTN3, CSN1S2BP, SULT1B1, PRR27, STAP1, MOB1B, COX18, CRACD, CEP135, EPGN, GSX2, THAP6, ODAPH, RCHY1, CDKL2, PF4V1,
CXCL2, SEZ6L, EFCAB9, TRIM52, SH3PXD2B, UBTD2, OR2V1, SGK1, TRIM7, AFP, SULT1E1, ART3, STBD1, NUP54, CSN1S2AP, CXCL9, CXCL10, CXCL11, SCARB2, PPEF2, SDAD1, NAAA, MIR4450, USO1, YTHDC1,
COL25A1, KDR, PPAT, AASDH, PAICS, ARL9, POLR2B, NOA1, SPINK2, AREG, GALM, G3BP2, ASB9, LIPC, SLC4A4, TMPRSS11A, TMPRSS11GP, AFM, LNX1, PGAP1, AMTN, CENPC, FTLP10, TMPRSS11B, TMPRSS11BNL,
RASGEF1C, EREG, NSD1, REST, HOPX, EXOC1, BTC, TECRL, OR2V2, RAD51B, WWC3, CLTC, PTRH2, TMPRSS11D, NELL1, SPMAP2L, RASSF6, CSN3, NPFFR2, KCTD8, RUFY3, FAM47E-STBD1, PARM1, LOC644145, ANKRD17,
GSG1L, UGT2A3, SMR3A, LTBP1, CNTN6, EPHA5-AS1, UGT2A2, SHROOM3, GRHL2, MTHFD2L, SMR3B, UGT2A1, SNORD96A, TRDN, INSYN2B, KIT, IGFBP7, FAM47E, EPSTI1, UGT2B7, SYT14P1, KLK2, SCFD2, RBM19, CNTNAP3,
WNT5B, HRH2, RND3, FBLN2, LOC550113, ULK4, KCNIP1, SNORD95, SMOC2, RACK1, FAM131C, TMPRSS11F, SRP72, IGFBP7-AS1, TXLNB, VMP1, EPHA5, NDE1, MYH11, ASIC2, LRRTM4, DOCK2, ADAMTS3, STK10, CLCNKB,
DLEU7, L3MBTL4, SCN3B, FAM153B, SLC35F1, ANKS1B, CCDC158, RBFOX3, GAS6-DT, ADGRL3, TENM4, GAS6, CLCN4, LOC401134
